Organism: Caenorhabditis elegans
Source: WormEnrichr library GO Molecular Function AutoRIF Predicted zscore
Set type: genes predicted for the term from their co-expression with genes already linked to it

Genes (200):
aat-3, acy-1, aex-3, afd-1, agr-1, ajm-1, alg-1, apa-2, apl-1, asd-2, atgp-1, B0198.3, bam-2, bug-1, C02B10.3, C05A9.2, C11E4.6, C14A11.2, C17H11.6, C24A8.6, C29H12.6, C35E7.4, cbp-1, cdh-1, cdh-9,
ceh-20, ceh-6, cfi-1, chd-7, che-3, chts-1, cpna-5, crb-1, ctbp-1, daf-19, daf-3, daf-5, ddr-1, ddr-2, dep-1, dgn-1, din-1, dip-2, dlg-1, dmd-6, dpy-21, dsh-1, dyn-1, dys-1, ebax-1,
egl-19, egl-27, egl-30, egl-44, ephx-1, eri-12, exc-5, exc-7, F07C6.4, F10E7.9, F10G8.8, F11D5.1, F25F8.1, F26F12.3, F28E10.1, F33G12.6, F47G4.4, F52G3.1, F54C8.6, F54E4.3, F57A8.1, fln-2, fmil-1, frm-3, frm-7,
ftt-2, gid-2, gogo-1, gpb-1, grdn-1, grk-1, hbl-1, hda-4, hif-1, hlb-1, hlh-30, hpk-1, inx-1, jac-1, jip-1, jmjd-3.1, jnk-1, jph-1, K02A6.3, K05F1.6, K09F5.6, K10C3.4, klc-2, kpc-1, lad-2,
ldb-1, let-526, lin-14, lin-17, lin-59, lrch-1, lron-11, M02E1.1, mab-20, madd-2, magi-1, mapk-15, max-1, mig-10, mig-15, mig-38, mig-39, miz-1, myrf-2, nab-1, ncam-1, ncx-3, nhr-1, nhr-3, nlr-1,
nrx-1, nsy-1, olrn-1, pac-1, par-1, pha-4, pitp-1, plx-2, pqn-41, ptp-1, ptp-3, R03H10.2, R04E5.8, rga-9, rgs-1, rgs-6, rho-1, rig-1, rpm-1, sax-3, scd-1, sdn-1, sem-4, set-19, shn-1,
slo-1, sma-9, smp-1, spc-1, spv-1, sup-12, sup-26, sup-37, syd-1, syd-2, syd-9, syg-1, syg-2, T13H5.1, T28D6.4, tag-278, ten-1, tmem-184, toca-1, toe-4, tol-1, tpa-1, ttx-1, ttyh-1, tub-2,
unc-10, unc-103, unc-14, unc-16, unc-2, unc-33, unc-44, unc-51, unc-53, unc-70, unc-73, unc-83, vab-3, W03G11.4, W06H8.6, Y39G10AR.11, Y43F8C.3, Y54G2A.26, Y64G10A.7, Y97E10AR.1, zag-1, zfh-2, zfp-1, ZK287.1, zoo-1

Gene list: protein kinase activator activity (GO:0030295)
